Gene list: 17935615-Table2
Species: Homo sapiens
Database: Harmonizome dataset GeneSigDB Published Gene Signatures
Study: PMID:17935615
Link: http://genesigdb.org/genesigdb/signaturedetail.jsp?signatureId=17935615-Table2
Set type: PubMedID
Association: gene-PubMedID associations by PubMedID of publication reporting gene signature
Measurement: association by data aggregation

Genes (25):
- DVL1 (dishevelled segment polarity protein 1)
- RAB2B (RAB2B, member RAS oncogene family)
- SFRP1 (secreted frizzled related protein 1)
- RIN1 (Ras and Rab interactor 1)
- EGR2 (early growth response 2)
- BMPER (BMP binding endothelial regulator)
- CBL (Cbl proto-oncogene)
- DGKZ (diacylglycerol kinase zeta)
- RELN (reelin)
- BMP4 (bone morphogenetic protein 4)
- ARF4 (ARF GTPase 4)
- ADIPOQ (adiponectin, C1Q and collagen domain containing)
- ITGB1 (integrin subunit beta 1)
- CHUK (component of inhibitor of nuclear factor kappa B kinase complex)
- PPP2R2A (protein phosphatase 2 regulatory subunit Balpha)
- RGS19 (regulator of G protein signaling 19)
- GJA1 (gap junction protein alpha 1)
- DTX2 (deltex E3 ubiquitin ligase 2)
- ILK (integrin linked kinase)
- PTK2 (protein tyrosine kinase 2)
- ITSN1 (intersectin 1)
- CDC42 (cell division cycle 42)
- TRIM9 (tripartite motif containing 9)
- PLD2 (phospholipase D2)
- CCL2 (C-C motif chemokine ligand 2)
